# negative regulation of deadenylation-dependent decapping of nuclear-transcribed mRNA

Organism: Sus scrofa
Source: Gene Ontology annotations
Aspect: biological process
Evidence codes: IEA electronic annotation

Any process that stops, prevents, or reduces the frequency, rate or extent of deadenylation-dependent decapping of nuclear-transcribed mRNA.

Genes annotated directly (1):
- EIF4ENIF1 (eukaryotic translation initiation factor 4E nuclear import factor 1): involved in, IEA

Identifier: GO:0106289
Parent terms: is a regulation of deadenylation-dependent decapping of nuclear-transcribed mRNA; is a negative regulation of mRNA catabolic process
Regulates: negatively regulates deadenylation-dependent decapping of nuclear-transcribed mRNA
